Gene list: ICAM1 -> AP-1/CREB/ELK/SRF Signaling
Species: Homo sapiens
Database: Enrichr library Elsevier Pathway Collection
Set type: genes taking part in a curated pathway
Resource: http://www.transgene.ru/disease-pathways/

Genes (23):
CREB1, JUN, RASGRP1, MAP2K6, PLCG1, SRF, MAP2K2, MAPK1, RPS6KA5, ELK4, MAP2K1, RAF1, ELK1, MAPK3, ITPR1, ICAM1, MAPKAPK3, MAP2K3, MAPK14, MAPKAPK2, RASGRF1, MAP3K1, FOS
